Compound: hydroxycarbamide
Species: Homo sapiens
Database: DrugCentral

Targets (5):
- RRM1 (ribonucleotide reductase catalytic subunit M1): inhibitor; mechanism of action; enzyme
- CA9 (carbonic anhydrase 9): pKi 4.64; enzyme
- CA2 (carbonic anhydrase 2): pKi 4.55; enzyme
- RRM2 (ribonucleotide reductase regulatory subunit M2): inhibitor; mechanism of action; enzyme
- CA5A (carbonic anhydrase 5A): pKi 4.51; enzyme
